Organism: Schizosaccharomyces pombe
Source: Gene Ontology annotations
Aspect: biological process
Evidence codes: IBA biological aspect of ancestor; IMP mutant phenotype; ISO sequence orthology

Genes annotated directly (5):
- gdt1 (GDT1-like protein): involved in, IBA
- gdt2 (GDT1-like protein): involved in, IBA
- pcl1 (Fe(2+) transporter Pcl1): involved in, ISO
- pdt1 (Nramp family Mn(2+) transporter): involved in, IMP PMID:14723709
- pmr1 (P-type calcium transport ATPase Pmr1): involved in, IMP PMID:14723709

GO term: manganese ion transmembrane transport
A process in which a manganese ion is transported from one side of a membrane to the other by means of some agent such as a transporter or pore.
Identifier: GO:0071421
Synonyms: manganese ion membrane transport; transmembrane manganese transport
Parent terms: is a manganese ion transport; is a monoatomic cation transmembrane transport
